positive regulation of prostaglandin secretion
Rattus norvegicus, Gene Ontology annotations

Any process that activates or increases the frequency, rate or extent of the regulated release of a prostaglandin from a cell.

Identifier: GO:0032308
Synonyms: up regulation of prostaglandin secretion; up-regulation of prostaglandin secretion; upregulation of prostaglandin secretion
Parent terms: is a positive regulation of icosanoid secretion; is a regulation of prostaglandin secretion; is a positive regulation of secretion by cell
Regulates: positively regulates prostaglandin secretion
Child terms with annotated genes: positive regulation of fever generation by positive regulation of prostaglandin secretion (2)
Aspect: biological process
Evidence codes: IDA direct assay; IMP mutant phenotype; ISO sequence orthology

Genes annotated directly (6):
- Il1a (interleukin 1 alpha): involved in, IDA PMID:8612624
- Mapk9 (mitogen-activated protein kinase 9): involved in, IMP PMID:9786861
- Edn1 (endothelin 1): involved in, IDA PMID:1324048
- Oxt (oxytocin/neurophysin I prepropeptide): involved in, IDA PMID:9575824
- Map2k6 (mitogen-activated protein kinase kinase 6): involved in, IMP PMID:12649265
- P2ry2 (purinergic receptor P2Y2): involved in, IDA PMID:15840771

Genes annotated directly: acts upstream of or within, ISO (4):
P2rx7, Pla2g3, Pla2g4a, Ptges

Genes annotated directly: involved in, ISO (4):
Il1b, Mif, Pla2g10, Trpv4

Further genes annotated to more specific terms (2):
- Tnfrsf11a (TNF receptor superfamily member 11A)
- Tnfsf11 (TNF superfamily member 11)
